Curated Gene Ontology annotations of one organism
Evidence codes: ISS sequence or structural similarity

regulation of muscle contraction (biological process, GO:0006937)
- Q3Y8M6 (Tropomyosin Pen a 1.0102): involved in, ISS

protein homodimerization activity (molecular function, GO:0042803)
- Q3Y8M6: enables, ISS

Organism: Penaeus aztecus
